DisGeNET Gene-Disease Associations
Organism: Homo sapiens
Source: Harmonizome
Gene-disease associations sourced from curated repositories, GWAS catalogues, animal models and the scientific literature

## Camfak Syndrome
Genes: ERCC1, ERCC2, ERCC5

## Post-Laminectomy Syndrome
Genes: CXCL8

## Atrial Thrombosis
formation or presence of a thrombus in the atria of the heart (Mammalian Phenotype Ontology, MP_0001855)
Genes: F5, IL6, PCYT1A, SERPINC1, THBD

## Atrial Standstill
Genes: CLCN6, GJA5, NPPA, SCN5A

## Dental Pulp Necrosis
Genes: CCL20, CCL4, CTNNBL1, MMP2, SCAP

## Localized Amyloidosis
Genes: APCS, APOA1, APOE, APP, TTR

## Congenital Cardiovascular Disorder
Genes: TBX1

## Alcohol-Induced Disorders, Nervous System
Genes: AIF1, CIRBP

## Dyslalia
Genes: GRIN2A, MFSD2A, SOX3, TTPA

## Metastatic Neoplasm To The Gallbladder
Genes: CD274

## Multiple Ventricular Septal Defects
Genes: ZIC3

## Abnormal Vestibulo-Ocular Reflex
An abnormality of the vestibulo-ocular reflex (VOR). The VOR attempts to keep the image stable on the retina. Ideally passive or active head movements in one direction are compensated for by eye movements of equal magnitude. (Human Phenotype Ontology, HP_0007670)
Genes: CACNA1A

## Non-Rapid Eye Movement Parasomnia
Genes: GNAO1, HLA-DQB1, HLA-DQB2

## Atypical Benign Partial Epilepsy
Genes: GRIN2A

## Other Specified Coagulation Defects
Genes: SERPINF2

## Benign Neoplasm Of Large Intestine
Genes: CEMIP, L3MBTL1, PDE5A, TP53

## Delta-Plus-Thalassemia
Genes: HBD

## Multiple System Atrophy
OMIM mapping confirmed by DO. [LS]. (Human Disease Ontology, DOID_4752)
Genes: ACTA2, ACTB, COL5A2, COQ2, STAMBPL1

## Poor Short-Term Memory
Genes: PSEN1, SCN1A, STIM1, STIM2, VCAM1

## Mucociliary Clearance Defect
Genes: WDR35

## Coenuriasis
Genes: MT-CO1, MT-ND1

## Cacosmia
Genes: CETN2, LPAR1

## Anhydramnios
Genes: EXOC3L2, MARK4

## Acanthocheilonemiasis
Genes: CRYGC

## Single Naris
The presence of only a single nostril. (Human Phenotype Ontology, HP_0009932)
Genes: GLI2, SERPINA1, SHH, SMCHD1, WNT3

## Agonadism
Genes: NR5A1, TRAIP

## Double Cortex
Genes: COL4A5, DCX, PAFAH1B1, PAK3

## Capos Syndrome
Genes: ATP1A3, OPA1

## Absssi
Genes: RFC1, SLC9A6

## Circumlocution
Genes: FLVCR1

